Gene set: ssx2ip
Species: Homo sapiens
Database: Harmonizome dataset GeneRIF Biological Term Annotations
Description: synovial sarcoma, X breakpoint 2 interacting protein. This gene encodes a protein that binds the cancer-testis antigen Synovial Sarcoma X breakpoint 2 protein. The encoded protein may regulate the activity of Synovial Sarcoma X breakpoint 2 protein in malignant cells. Alternate splicing results in multiple transcript variants. A pseudogene of this gene is found on chromosome 3. [provided by RefSeq, Oct 2009] (NCBI Entrez Gene Database, 117178)
Set type: biological term
Association: gene-biological term associations from literature-supported statements describing functions of genes
Measurement: association by literature curation

Genes (4):
- CEP290 (centrosomal protein 290)
- RAB3IP (RAB3A interacting protein)
- SSX2 (SSX family member 2)
- SSX2IP (SSX family member 2 interacting protein)
